TG(18:1(11Z)/20:4(8Z,11Z,14Z,17Z)/20:4(5Z,8Z,11Z,14Z))
Homo sapiens, Harmonizome dataset HMDB Metabolites of Enzymes

Link: http://www.hmdb.ca/metabolites/HMDB49607
Set type: metabolite
Association: protein-metabolite associations by manual literature curation
Measurement: association by literature curation

Genes (34):
- MOGAT3 (monoacylglycerol O-acyltransferase 3)
- APOA4 (apolipoprotein A4)
- APOB (apolipoprotein B)
- PNPLA3 (patatin like domain 3, 1-acylglycerol-3-phosphate O-acyltransferase)
- APOE (apolipoprotein E)
- APOC3 (apolipoprotein C3)
- CPT2 (carnitine palmitoyltransferase 2)
- LPL (lipoprotein lipase)
- PNLIP (pancreatic lipase)
- PNLIPRP1 (pancreatic lipase related protein 1)
- PNPLA4 (patatin like domain 4, phospholipase and triacylglycerol lipase)
- CES1 (carboxylesterase 1)
- LIPG (lipase G, endothelial type)
- MGLL (monoglyceride lipase)
- DGAT2 (diacylglycerol O-acyltransferase 2)
- APOA5 (apolipoprotein A5)
- SLC27A1 (solute carrier family 27 member 1)
- CD36 (CD36 molecule (CD36 blood group))
- P4HB (prolyl 4-hydroxylase subunit beta)
- PLB1 (phospholipase B1)
- CPT1A (carnitine palmitoyltransferase 1A)
- LIPF (lipase F, gastric type)
- PNLIPRP2 (pancreatic lipase related protein 2 (gene/pseudogene))
- MTTP (microsomal triglyceride transfer protein)
- CEL (carboxyl ester lipase)
- CETP (cholesteryl ester transfer protein)
- APOA1 (apolipoprotein A1)
- LIPA (lipase A, lysosomal acid type)
- LIPC (lipase C, hepatic type)
- MOGAT2 (monoacylglycerol O-acyltransferase 2)
- MOGAT1 (monoacylglycerol O-acyltransferase 1)
- LIPE (lipase E, hormone sensitive type)
- CPT1B (carnitine palmitoyltransferase 1B)
- DGAT1 (diacylglycerol O-acyltransferase 1)
